Organism: Caenorhabditis elegans
Source: WormEnrichr library Anatomic Associations WormBase 2018
Set type: genes associated with an anatomical structure

Genes (59):
msp-50, msp-62, msp-19, eel-1, msp-142, msp-52, msp-64, msp-53, msp-59, msp-32, msp-79, msp-74, msp-45, msp-77, msp-24, msp-55, msp-63, ser-3, msp-31, msp-46, msp-41, msp-78, msp-61, mir-237, abcf-3,
msp-70, msp-47, lin-4, apn-1, msp-49, msp-58, msp-76, msp-37, msp-33, msp-36, msp-54, msp-152, msp-81, exo-3, msp-113, gcn-1, msp-29, msp-56, lep-2, msp-57, msp-72, msp-65, hgrs-1, chup-1, msp-51,
msp-42, msp-71, msp-38, msp-10, msp-3, msp-48, msp-40, jun-1, msp-60

Set: hermaphrodite gonad(WBbt:0005178)
